Organism: Sus scrofa
Source: Gene Ontology annotations
Aspect: biological process
Evidence codes: IEA electronic annotation; ISS sequence or structural similarity

Genes annotated directly (2):
- SLC22A1 (solute carrier family 22 member 1): involved in, IEA; ISS
- SLC22A2 (solute carrier family 22 member 2): involved in, IEA; ISS

Further genes annotated to more specific terms (2):
SLC18A3, SLC44A4

GO term: acetylcholine transport
The directed movement of acetylcholine into, out of or within a cell, or between cells, by means of some agent such as a transporter or pore. Acetylcholine is an acetic acid ester of the organic base choline and functions as a neurotransmitter, released at the synapses of parasympathetic nerves and at neuromuscular junctions.
Identifier: GO:0015870
Parent terms: is a nitrogen compound transport; is a acetate ester transport
Child terms with annotated genes: acetylcholine uptake (1); acetylcholine secretion (1)
